Organism: Sus scrofa
Source: Gene Ontology annotations
Aspect: biological process
Evidence codes: IEA electronic annotation

Genes annotated directly (1):
- PDGFRB (platelet derived growth factor receptor beta): involved in, IEA

GO term: cell migration involved in coronary angiogenesis
The orderly movement of a cell from one site to another that will contribute to the formation of new blood vessels in the heart from pre-existing blood vessels.
Identifier: GO:0060981
Parent terms: is a cell migration involved in heart development; part of angiogenesis involved in coronary vascular morphogenesis
